# AMACR

Organism: Homo sapiens
Source: miEAA, NPInter mature

microRNAs (14):
hsa-miR-514a-3p, hsa-miR-1225-3p, hsa-miR-1911-3p, hsa-miR-1272, hsa-miR-484, hsa-miR-377-3p, hsa-miR-4299, hsa-miR-557, hsa-miR-616-3p, hsa-miR-599, hsa-miR-514b-3p, hsa-miR-193b-3p, hsa-miR-373-3p, hsa-miR-433-3p
